Factor: cec-7 (Chromo domain-containing protein)
Species: Caenorhabditis elegans
Database: ChIP-Atlas target genes
Method: ChIP-seq peaks within 1 kb of the transcription start site, averaged over public experiments; at most 1,000 genes are listed

Genes ranked by mean peak score (73):
- frm-5.2 (FERM domain (protein4.1-ezrin-radixin-moesin) family)
- F39E9.14 (uncharacterized protein)
- C55C3.8 (Protein kinase domain-containing protein)
- srh-246 (Serpentine Receptor, class H)
- Y51B9A.5 (Ovule protein)
- C26H9A.3 (Transcriptional regulator)
- Y8A9A.2 (Flo11 domain-containing protein)
- trf-2 (MATH domain-containing protein)
- srv-21 (G-protein coupled receptors family 1 profile domain-containing protein)
- Y57G11C.8 (Cyclin N-terminal domain-containing protein)
- Y62E10A.3 (Major sperm protein)
- K08D8.6 (CUB-like domain-containing protein;CUB_2 domain-containing protein)
- K08D8.1 (DUF4887 domain-containing protein)
- Y62H9A.7 (ORF12)
- Y71A12B.12 (Protein zer-1 homolog;Protein zyg-11 homolog B)
- clec-9 (C-type LECtin)
- C53C11.4 (uncharacterized protein)
- Y80D4G.2 (DUF3955 domain-containing protein)
- ZK1053.2 (uncharacterized protein)
- sre-47 (Serpentine Receptor, class E (Epsilon))
- Y105C5A.10 (F-box domain-containing protein)
- Y57G11C.1130 (uncharacterized protein)
- clec-223 (C-type lectin domain-containing protein)
- snf-7 (Transporter)
- clec-175 (C-type lectin domain-containing protein)
- K08E7.8 (Leucine-rich repeat domain-containing protein)
- unc-45 (UNC-45/Cro1/She4 central domain-containing protein)
- clc-23 (Transmembrane 9 superfamily member)
- unc-82 (Protein kinase domain-containing protein)
- srt-28 (G protein-coupled receptor;Serpentine Receptor, class T)
- C24B9.3 (VWFA domain-containing protein)
- srx-115 (7TM GPCR serpentine receptor class x (Srx) domain-containing protein)
- T13G4.4 (Hcy-binding domain-containing protein)
- fbxa-75 (DUF38 domain-containing protein)
- pck-2 (Phosphoenolpyruvate carboxykinase)
- arrd-24 (Arrestin C-terminal-like domain-containing protein)
- C17H11.4 (FERM domain-containing protein)
- egas-1 (EGF-like domain-containing protein)
- Y47H10A.4 (Decapping nuclease)
- F14F7.5 (uncharacterized protein)
- ugt-24 (UDP-glucuronosyltransferase)
- oac-12 (Acyl_transf_3 domain-containing protein)
- C49A9.6 (MATH (Meprin-associated Traf homology) domain containing)
- irld-1 (Recep_L_domain domain-containing protein;Receptor L-domain domain-containing protein)
- Y60A9A.1 (uncharacterized protein)
- asp-19 (Peptidase A1 domain-containing protein)
- str-52 (7TM_GPCR_Srx domain-containing protein)
- srbc-20 (Serpentine Receptor, class BC (Class B-like))
- rpa-2 (Replication protein A C-terminal domain-containing protein)
- Y61B8B.3 (uncharacterized protein)
- srz-32 (Serpentine Receptor, class Z)
- srsx-6 (G-protein coupled receptors family 1 profile domain-containing protein)
- fkb-1 (peptidylprolyl isomerase)
- Y1A5A.1 (LIM zinc-binding domain-containing protein)
- C36E8.6 (uncharacterized protein)
- Y81B9A.2 (Ovule protein)
- K08F11.1 (Lipoprotein)
- sdz-19 (SKN-1 Dependent Zygotic transcript)
- F21H12.3 (uncharacterized protein)
- nhr-141 (Nuclear Hormone Receptor family)
- C09B9.7 (uncharacterized protein)
- Y23H5B.3 (T20D4.11-like domain-containing protein)
- nssp-50 (uncharacterized protein)
- rgs-8.2 (RGS domain-containing protein)
- rgs-8.1 (RGS domain-containing protein)
- clec-122 (C-type lectin domain-containing protein)
- hrg-6 (Heme transporter hrg-6)
- fbxa-221 (F-box domain-containing protein)
- msrp-2 (MS Related Protein)
- elk-2 (ELK transcription factor homolog)
- mrps-35 (Small ribosomal subunit protein mS35 mitochondrial conserved domain-containing protein)
- W07G1.1 (Doublecortin domain-containing protein)
- Y47D3A.21 (Density-regulated protein homolog)
